Organism: Homo sapiens
Source: DGIdb

Targets (28):
- ABL1 (ABL proto-oncogene 1, non-receptor tyrosine kinase): DTC
- ACVR1 (activin A receptor type 1): DTC
- BTK (Bruton tyrosine kinase): DTC
- CDK5 (cyclin dependent kinase 5): DTC
- CDK8 (cyclin dependent kinase 8): DTC
- CLK4 (CDC like kinase 4): DTC
- CSNK1A1 (casein kinase 1 alpha 1): DTC
- CYP1A2 (cytochrome P450 family 1 subfamily A member 2): DTC
- CYP2C19 (cytochrome P450 family 2 subfamily C member 19): DTC
- DAPK3 (death associated protein kinase 3): DTC
- FYN (FYN proto-oncogene, Src family tyrosine kinase): inhibitor; DTC, GuideToPharmacology
- HCK (HCK proto-oncogene, Src family tyrosine kinase): DTC
- KDR (kinase insert domain receptor): DTC
- LCK (LCK proto-oncogene, Src family tyrosine kinase): inhibitor; DTC, GuideToPharmacology
- MAP2K1 (mitogen-activated protein kinase kinase 1): DTC
- MAP2K2 (mitogen-activated protein kinase kinase 2): DTC
- MAPK10 (mitogen-activated protein kinase 10): DTC
- MAPK14 (mitogen-activated protein kinase 14): DTC
- MAPK8 (mitogen-activated protein kinase 8): DTC
- MAPK9 (mitogen-activated protein kinase 9): DTC
- MELK (maternal embryonic leucine zipper kinase): DTC
- PDGFRA (platelet derived growth factor receptor alpha): DTC
- PDGFRB (platelet derived growth factor receptor beta): DTC
- PRKACA (protein kinase cAMP-activated catalytic subunit alpha): DTC
- SIK2 (salt inducible kinase 2): DTC
- SNCA (synuclein alpha): DTC
- SRC (SRC proto-oncogene, non-receptor tyrosine kinase): DTC
- TNK2 (tyrosine kinase non receptor 2): DTC

Compound: PP2
